Organism: Homo sapiens
Source: miEAA, miRPathDB GO Biological process mature

microRNAs (17):
hsa-miR-133a-3p, hsa-miR-133b, hsa-miR-138-5p, hsa-miR-143-3p, hsa-miR-145-5p, hsa-miR-148a-3p, hsa-miR-18a-5p, hsa-miR-199a-5p, hsa-miR-200b-3p, hsa-miR-203a-5p, hsa-miR-29a-3p, hsa-miR-29b-3p, hsa-miR-29c-3p, hsa-miR-429, hsa-miR-451a, hsa-miR-892b, hsa-miR-9-5p

microRNA set: collagen metabolic process
